sperm principal piece
Homo sapiens, Gene Ontology annotations

The segment of the sperm flagellum where the mitochondrial sheath ends, and the outer dense fibers (ODFs) associated with outer axonemal doublets 3 and 8 are replaced by the 2 longitudinal columns of the fibrous sheath (FS) which run the length of the principal piece and are stabilized by circumferential ribs. The principal piece makes up ~2/3 of the length of the sperm flagellum and is defined by the presence of the FS and of only 7 (rather than 9) ODFs which taper and then terminate near the distal end of the principal piece.

Identifier: GO:0097228
Parent terms: is a cellular anatomical structure; part of sperm flagellum
Aspect: cellular component
Evidence codes: IBA biological aspect of ancestor; IDA direct assay; IEA electronic annotation; IMP mutant phenotype; ISS sequence or structural similarity; NAS non-traceable author statement

Genes annotated directly (30):
- AKAP3 (A-kinase anchoring protein 3): is active in, IBA | located in, IDA PMID:15257753; IDA PMID:30745215; IEA
- AKAP4 (A-kinase anchoring protein 4): is active in, IBA | located in, IDA; IDA PMID:30137358; IDA PMID:30745215; IEA
- CABS1 (calcium binding protein, spermatid associated 1): is active in, IBA | located in, ISS; IEA
- CABYR (calcium binding tyrosine phosphorylation regulated): located in, IDA; ISS; IEA
- CATSPER1 (cation channel sperm associated 1): located in, IDA; NAS PMID:34225353; ISS; IEA
- CATSPER2 (cation channel sperm associated 2): located in, IDA; NAS PMID:34225353; IEA
- CATSPER3 (cation channel sperm associated 3): located in, IDA; NAS PMID:34225353; IEA
- CATSPER4 (cation channel sperm associated 4): is active in, IBA | located in, NAS PMID:34225353; ISS; IEA
- CATSPERB (catsper channel auxiliary subunit beta): located in, NAS PMID:34225353; ISS
- CATSPERD (catsper channel auxiliary subunit delta): is active in, IBA | located in, NAS PMID:34225353; ISS
- CATSPERE (catsper channel auxiliary subunit epsilon): is active in, IBA | located in, IDA; IDA PMID:28226241; NAS PMID:34225353
- CATSPERG (catsper channel auxiliary subunit gamma): located in, IDA; NAS PMID:34225353; IEA
- CATSPERH (catsper channel auxiliary subunit eta): located in, NAS PMID:34225353; IEA
- CATSPERQ (catsper channel auxiliary subunit theta): located in, NAS PMID:34225353; ISS
- CATSPERT (catsper channel auxiliary subunit tau): located in, IDA PMID:34998468
- CATSPERZ (catsper channel auxiliary subunit zeta): is active in, IBA | located in, IDA; IDA PMID:28226241; NAS PMID:34225353
- CCDC42 (coiled-coil domain containing 42): located in, ISS; IEA
- CCR6 (C-C motif chemokine receptor 6): located in, IDA PMID:23765988; IEA
- CETN1 (centrin 1): located in, IDA; IEA
- CETN2 (centrin 2): located in, IDA; IEA
- DRC8 (dynein regulatory complex subunit 8): is active in, IBA | located in, IEA
- EFCAB9 (EF-hand calcium binding domain 9): is active in, IBA | located in, NAS PMID:34225353; ISS; IEA
- ENKUR (enkurin, TRPC channel interacting protein): located in, IDA; IEA
- FSCB (fibrous sheath CABYR binding protein): is active in, IBA
- FSIP2 (fibrous sheath interacting protein 2): located in, IMP PMID:30745215
- NME8 (NME/NM23 family member 8): is active in, IBA | located in, IDA PMID:11737268; IEA
- PGAM4 (phosphoglycerate mutase family member 4): is active in, IBA | located in, IDA PMID:22590500
- SLC9B2 (solute carrier family 9 member B2): located in, ISS; IEA
- SPA17 (sperm autoantigenic protein 17): is active in, IBA | located in, IDA PMID:15257753; IEA
- SPAG6 (sperm associated antigen 6): is active in, IBA | located in, IDA; IDA PMID:30137358; IEA

Genes annotated directly: located in, ISS (4):
- CFAP119 (cilia and flagella associated protein 119)
- ODF2 (outer dense fiber of sperm tails 2)
- SCNN1A (sodium channel epithelial 1 subunit alpha)
- SLC9B1 (solute carrier family 9 member B1)

Genes annotated directly: located in, IDA (28):
ADAM32, AK7, CCDC34, CFAP45, CFAP58, DNAH10, DNAH17, DNAH8, DNAJB13, DNALI1, DRC4, ODAD1, PACRG, PMFBP1, SPMIP6, TEKT2, TEKT3, TEKT4, TTC29, TUBB, TUBB1, TUBB2A, TUBB2B, TUBB3, TUBB4A,
TUBB8, UNC119B, WDR19

Genes annotated directly: located in, IEA (8):
IFT81 SLC22A14 IFT172 TSGA10 KIF2A PFKM IFT27 ATP2B4

Complexes and other annotated entities (1):
- CatSpermasome complex: located in, NAS PMID:34225353
